Organism: Mus musculus
Source: miEAA, GO Annotations indirect mature

microRNAs (5):
- mmu-miR-7b-5p
- mmu-miR-23b-3p
- mmu-miR-1a-3p
- mmu-miR-9-5p
- mmu-miR-146a-5p

microRNA set: stomach neuroendocrine cell differentiation (GO:0061102)
